Organism: Mus musculus
Source: Alliance of Genome Resources curated wild-type expression
Aspect: anatomical structure

Genes expressed here (1):
- Pald1 (phosphatase domain containing, paladin 1): (TS28, knock-in reporter) PMID:22354871

Structure: middle cerebral artery
Identifier: EMAPA:18239
Parent terms: is a cerebral artery
